GO term: galactokinase activity
Species: Escherichia coli K-12
Database: Gene Ontology annotations
Description: Catalysis of the reaction: D-galactose + ATP = alpha-D-galactose 1-phosphate + ADP + 2 H+.
Identifier: GO:0004335
Parent terms: is a phosphotransferase activity, alcohol group as acceptor; is a carbohydrate kinase activity
Aspect: molecular function
Evidence codes: IBA biological aspect of ancestor; IDA direct assay; IEA electronic annotation; IMP mutant phenotype

Genes annotated directly (2):
- galT (galactose-1-phosphate uridylyltransferase): enables, IMP PMID:18263746
- galK (galactokinase): enables, IMP PMID:13390972; IDA PMID:13977183; IDA PMID:4889465; IEA; 1 more
